Organism: Homo sapiens
Source: KEA3, STRING library
Content: functional partners from STRING

Associated proteins (209):
TMEM120A, ALG5, MXD4, SGCG, CAVIN1, SYNE1, FAT1, HNRNPCL1, BHLHE22, B3GALNT2, B4GALT3, SSPN, COL6A3, ZNF207, MAP1A, HOOK3, MAP3K21, MTOR, REEP4, S1PR2, DPH2, DMD, NEK10, AP4E1, ALG11,
PTPN13, PIGB, XYLT1, UBE3A, SLC35F2, PHEX, DUSP21, PDCL, CDC42EP1, CHST10, CEBPD, OR52E2, DPM1, DIPK2A, GASK1B, CYB5D2, GPAM, NEK5, EGFLAM, DPAGT1, B4GALT1, BOLA2B, CERS2, POMT1, GBA1,
DYM, C3AR1, SPIDR, MCM4, FAM8A1, PRKDC, ADCY4, MGAT4C, TBCE, ZNF680, CRPPA, DHFR2, DAG1, SREBF2, TRIM60, A1BG-AS1, THAP1, DHFR, TLCD4, DNAJB6, TUBA8, DOK7, MEGF10, RXYLT1, SRPX2,
MGAT5B, DOLK, ZNF736, ANO5, SLC35A1, PAK1IP1, B3GALNT1, TMEM120B, SGCB, SMCHD1, OR52J3, B3GAT3, SGCD, PTPN3, LAMB1, GASK1A, LARGE1, OR2A42, RASEF, OR2A1, BOLA2, HECTD2, CERS6, EXT1, ALG13,
INPP5K, GMPPA, ITGA7, MT-ND4, PTPN4, KLHL9, GFPT1, SHPK, TRAPPC11, ZC4H2, DIPK1A, TMEM38A, LAMA2, HNRNPC, TRIM32, COL6A1, DPH1, POMT2, RNF170, HGSNAT, ZNF716, HSPG2, CHKB, GOLGA6L2, F5,
FAM20B, TUBB2B, EOGT, TEX14, ARL4C, DPH5, SMG1, SLC19A2, DPM3, SBK2, DNAJC24, SGCA, ALG10, CAPN3, FLNC, ST3GAL4, CHRNB3, ZFP91, TMEM43, RNGTT, IER3IP1, ADCK1, UGDH, TMEM38B, TSLIG2,
FAM20A, CAV3, B3GALT6, GALNT6, COL6A2, EXT2, GOLGA5, DGAT1, AGRN, GABRD, DIPK1C, TBCK, SBK3, EXTL3, ADGRG1, POMGNT1, SLC20A2, HNRNPCL2, TCAP, MYOT, OR52E4, AP3M2, UTRN, DIPK2B, ZNF679,
MICU1, PIGM, POMGNT2, FGGY, TMEM181, PIGT, LPAR1, TNPO3, ATP5MC1, PTAR1, LARGE2, HCCS, GMPPB, B3GNT2, MAP1B, FKTN, GOLIM4, ZNF735, XYLT2, RETREG3, GBGT1, TRIM61, DPH7, PKDCC, MAP1S,
FNTA, FKRP, CHPF, DYSF, CHRNA6, DPM2, UXS1, FAM20C, KIAA1549

Kinase: POMK (protein O-mannose kinase)
